# angiogenesis

Organism: Danio rerio
Source: Gene Ontology annotations
Aspect: biological process
Evidence codes: IBA biological aspect of ancestor; IDA direct assay; IEA electronic annotation; IGI genetic interaction; IMP mutant phenotype; ISS sequence or structural similarity

Blood vessel formation when new vessels emerge from the proliferation of pre-existing blood vessels.

Genes annotated directly (83):
- pdcl3 (phosducin-like 3): acts upstream of or within, IMP PMID:26059764 | involved in, IBA
- dcbld2 (discoidin, CUB and LCCL domain containing 2): acts upstream of or within, IMP PMID:24177422
- slc39a5 (solute carrier family 39 member 5): acts upstream of or within, IMP PMID:33081634
- krit1 (KRIT1 ankyrin repeat containing): acts upstream of or within, IMP PMID:20926893; IMP PMID:21562623
- fli1 (Fli-1 proto-oncogene, ETS transcription factor): acts upstream of or within, IGI with ZFIN:ZDB-MRPHLNO-081231-1, ZFIN:ZDB-MRPHLNO-090602-4 PMID:18832752
- git1 (GIT ArfGAP 1): acts upstream of or within, IMP PMID:22206757
- gsk3ba (glycogen synthase kinase 3 beta, genome duplicate a): acts upstream of or within, IMP PMID:25056693
- pappa2 (pappalysin 2): acts upstream of or within, IMP PMID:25236600
- sars1 (seryl-tRNA synthetase 1): acts upstream of or within, IMP PMID:19423847; IMP PMID:27913726
- iqsec1a (IQ motif and Sec7 domain ArfGEF 1a): acts upstream of or within, IGI with ZFIN:ZDB-MRPHLNO-150901-5, ZFIN:ZDB-MRPHLNO-150922-1 PMID:24522833; IGI with ZFIN:ZDB-MRPHLNO-150901-5, ZFIN:ZDB-MRPHLNO-150922-2 PMID:24522833
- lpar2b (lysophosphatidic acid receptor 2b): acts upstream of or within, IGI with ZFIN:ZDB-MRPHLNO-120123-7, ZFIN:ZDB-MRPHLNO-120123-8, ZFIN:ZDB-MRPHLNO-120202-2 PMID:21971049
- nrxn3b (neurexin 3b): involved in, ISS
- pdgfba (platelet derived growth factor subunit Ba): acts upstream of or within, IMP PMID:20593033
- rab13 (RAB13, member RAS oncogene family): acts upstream of or within, IMP PMID:21543326
- lpar4 (lysophosphatidic acid receptor 4): acts upstream of or within, IGI with ZFIN:ZDB-MRPHLNO-090126-5, ZFIN:ZDB-MRPHLNO-120202-2 PMID:21971049; IGI with ZFIN:ZDB-MRPHLNO-090126-5, ZFIN:ZDB-MRPHLNO-120202-3 PMID:21971049; IGI with ZFIN:ZDB-MRPHLNO-120123-10, ZFIN:ZDB-MRPHLNO-120123-9, ZFIN:ZDB-MRPHLNO-120202-2 PMID:21971049; IGI with ZFIN:ZDB-MRPHLNO-120123-7, ZFIN:ZDB-MRPHLNO-120123-8, ZFIN:ZDB-MRPHLNO-120202-2 PMID:21971049
- robo4 (roundabout, axon guidance receptor, homolog 4 (Drosophila)): acts upstream of or within, IMP PMID:15849270
- shc1 (SHC (Src homology 2 domain containing) transforming protein 1): acts upstream of or within, IMP PMID:22096252
- fermt2 (FERM domain containing kindlin 2): acts upstream of or within, IMP PMID:21378273
- arhgef7b (Rho guanine nucleotide exchange factor 7b): acts upstream of or within, IMP PMID:22206757
- ism1 (isthmin 1): acts upstream of or within, IMP PMID:19874420
- tal1 (T-cell acute lymphocytic leukemia 1): acts upstream of or within, IMP PMID:15617691 | involved in, IMP PMID:15617691
- cds1 (CDP-diacylglycerol synthase 1): acts upstream of or within, IGI with ZFIN:ZDB-MRPHLNO-130829-1, ZFIN:ZDB-MRPHLNO-130912-1 PMID:22649102; IMP PMID:22649102
- klf2a (KLF transcription factor 2a): acts upstream of or within, IGI with ZFIN:ZDB-MRPHLNO-141105-1, ZFIN:ZDB-MRPHLNO-141105-4 PMID:23507969
- hexb (hexosaminidase subunit beta): acts upstream of or within, IMP PMID:19389629
- fmnl3 (formin like 3): acts upstream of or within, IMP PMID:22275430
- wnk1a (WNK lysine deficient protein kinase 1a): acts upstream of or within, IMP PMID:25171174
- brcc3 (BRCA1/BRCA2-containing complex, subunit 3): acts upstream of or within, IMP PMID:21596366
- aggf1 (angiogenic factor with G-patch and FHA domains 1): acts upstream of or within, IMP PMID:23197652 | involved in, IBA
- ppp1cc (protein phosphatase 1, catalytic subunit, gamma isozyme): acts upstream of or within, IMP PMID:19389629
- pdgfrb (platelet-derived growth factor receptor, beta polypeptide): acts upstream of or within, IMP PMID:20593033 | involved in, IBA
- dab2 (DAB adaptor protein 2): acts upstream of or within, IMP PMID:22898784
- ppp4ca (protein phosphatase 4, catalytic subunit a): acts upstream of or within, IMP PMID:19389629
- rack1 (receptor for activated C kinase 1): acts upstream of or within, IMP PMID:19389629
- pald1a (phosphatase domain containing paladin 1a): acts upstream of or within, IMP PMID:19389629
- hdac9b (histone deacetylase 9b): acts upstream of or within, IMP PMID:23288173
- cep41 (centrosomal protein 41): acts upstream of or within, IMP PMID:31885126
- smarcal1 (SWI/SNF related, matrix associated, actin dependent regulator of chromatin, subfamily a-like 1): acts upstream of or within, IMP PMID:20036229
- c1galt1la (core 1 synthase, glycoprotein-N-acetylgalactosamine 3-beta-galactosyltransferase 1, like a): involved in, ISS; IEA
- mtbl (metallothionein-B-like): acts upstream of or within, IMP PMID:26198291
- erg (ETS transcription factor ERG): acts upstream of or within, IGI with ZFIN:ZDB-MRPHLNO-081231-1, ZFIN:ZDB-MRPHLNO-090602-4 PMID:18832752; IMP PMID:18832752; IGI with ZFIN:ZDB-MRPHLNO-060407-2, ZFIN:ZDB-MRPHLNO-090424-4 PMID:19027849
- c1galt1lb (core 1 synthase, glycoprotein-N-acetylgalactosamine 3-beta-galactosyltransferase 1, like b): involved in, ISS; IEA
- gdf2 (growth differentiation factor 2): acts upstream of or within, IMP PMID:23972370 | involved in, IMP PMID:23972370
- tmem201 (transmembrane protein 201): involved in, IMP PMID:35311970; IBA
- pik3c2a (phosphatidylinositol-4-phosphate 3-kinase, catalytic subunit type 2 alpha): acts upstream of or within, IMP PMID:25171174
- igfbp2a (insulin like growth factor binding protein 2a): acts upstream of or within, IMP PMID:15618288 | involved in, IEA
- mt2 (metallothionein 2): acts upstream of or within, IMP PMID:26198291
- rspo1 (R-spondin 1): acts upstream of or within, IGI with ZFIN:ZDB-MRPHLNO-051212-2, ZFIN:ZDB-MRPHLNO-111104-5 PMID:22007135; IGI with ZFIN:ZDB-MRPHLNO-060515-1, ZFIN:ZDB-MRPHLNO-111104-5 PMID:22007135; IGI with ZFIN:ZDB-MRPHLNO-060824-3, ZFIN:ZDB-MRPHLNO-111104-5 PMID:22007135; IGI with ZFIN:ZDB-MRPHLNO-111104-11, ZFIN:ZDB-MRPHLNO-111104-5 PMID:22007135; 1 more
- lpar6b (lysophosphatidic acid receptor 6b): acts upstream of or within, IGI with ZFIN:ZDB-MRPHLNO-120123-10, ZFIN:ZDB-MRPHLNO-120123-9 PMID:21971049; IGI with ZFIN:ZDB-MRPHLNO-120123-10, ZFIN:ZDB-MRPHLNO-120123-9, ZFIN:ZDB-MRPHLNO-120202-2 PMID:21971049
- kif11 (kinesin family member 11): acts upstream of or within, IMP PMID:24327603
- thsd7aa (thrombospondin, type I, domain containing 7Aa): acts upstream of or within, IMP PMID:21520329
- angptl2b (angiopoietin like 2b): acts upstream of or within, IGI with ZFIN:ZDB-MRPHLNO-051019-1, ZFIN:ZDB-MRPHLNO-051020-1 PMID:16174743
- plpp1b (phospholipid phosphatase 1b): acts upstream of or within, IMP PMID:19389629
- hdac3 (histone deacetylase 3): acts upstream of or within, IMP PMID:18367159
- kdrl (kinase insert domain receptor like): acts upstream of or within, IMP PMID:12194822; IGI with ZFIN:ZDB-GENO-040827-1, ZFIN:ZDB-MRPHLNO-051212-2, ZFIN:ZDB-MRPHLNO-051212-3 PMID:16617120; IGI with ZFIN:ZDB-GENO-040827-1, ZFIN:ZDB-MRPHLNO-060515-1 PMID:16617120; IGI with ZFIN:ZDB-GENO-040827-1, ZFIN:ZDB-MRPHLNO-060515-1, ZFIN:ZDB-MRPHLNO-060515-2 PMID:16617120; 6 more | involved in, IMP PMID:12194822; IBA; IEA
- kdr (kinase insert domain receptor (a type III receptor tyrosine kinase)): acts upstream of or within, IGI with ZFIN:ZDB-GENO-040827-1, ZFIN:ZDB-MRPHLNO-060515-1, ZFIN:ZDB-MRPHLNO-060515-2 PMID:16617120; IGI with ZFIN:ZDB-GENO-040827-1, ZFIN:ZDB-MRPHLNO-060515-2 PMID:16617120; IGI with ZFIN:ZDB-MRPHLNO-080516-10, ZFIN:ZDB-MRPHLNO-080516-9 PMID:23086751; IMP PMID:23086751; 2 more | involved in, IBA; IEA
- meis1b (Meis homeobox 1 b): acts upstream of or within, IMP PMID:18656453
- fli1rs (Fli-1 proto-oncogene, ETS transcription factor-related sequence): acts upstream of or within, IGI with etsrp PMID:25722433
- cald1b (caldesmon 1b): acts upstream of or within, IMP PMID:18980955
- nup153 (nucleoporin 153): acts upstream of or within, IMP PMID:26221075
- engl (endoglin, like): acts upstream of or within, IMP PMID:22593212
- fbxw7 (F-box and WD repeat domain containing 7): acts upstream of or within, IMP PMID:22848434; IGI with ZFIN:ZDB-MRPHLNO-141105-1, ZFIN:ZDB-MRPHLNO-141105-4 PMID:23507969; IMP PMID:23507969
- itgb8 (integrin subunit beta 8): acts upstream of or within, IGI with ZFIN:ZDB-MRPHLNO-120823-7, ZFIN:ZDB-MRPHLNO-120907-1 PMID:22206757
- cd93 (CD93 molecule): acts upstream of or within, IMP PMID:28007601
- peak1 (pseudopodium-enriched atypical kinase 1): acts upstream of or within, IMP PMID:29872538
- eif4e2 (eukaryotic translation initiation factor 4E family member 2): acts upstream of or within, IMP PMID:30902983
- amotl2a (angiomotin like 2a): acts upstream of or within, IMP PMID:21937427 | involved in, IBA
- pld1a (phospholipase D1a): acts upstream of or within, IMP PMID:19389349
- tbx20 (T-box transcription factor 20): acts upstream of or within, IMP PMID:29545372
- wnt5b (wingless-type MMTV integration site family, member 5b): acts upstream of or within, IMP PMID:18798004
- tek (TEK tyrosine kinase, endothelial): acts upstream of or within, IGI with ZFIN:ZDB-MRPHLNO-050513-12, ZFIN:ZDB-MRPHLNO-151026-1 PMID:25001479; IMP PMID:25001479 | involved in, IBA
- plekhg5b (pleckstrin homology domain containing, family G (with RhoGef domain) member 5b): acts upstream of or within, IGI with ZFIN:ZDB-MRPHLNO-070906-14, ZFIN:ZDB-MRPHLNO-090908-5 PMID:18824598; IGI with ZFIN:ZDB-MRPHLNO-090817-3, ZFIN:ZDB-MRPHLNO-090908-5 PMID:18824598; IMP PMID:18824598
- mcamb (melanoma cell adhesion molecule b): acts upstream of or within, IMP PMID:20977546 | involved in, IBA
- amot (angiomotin): acts upstream of or within, IMP PMID:17699752; IGI with ZFIN:ZDB-MRPHLNO-070906-15, ZFIN:ZDB-MRPHLNO-090421-1 PMID:18757825; IMP PMID:18757825; IGI with ZFIN:ZDB-MRPHLNO-070906-14, ZFIN:ZDB-MRPHLNO-090908-5 PMID:18824598; 1 more | involved in, IBA
- vap (vascular associated protein): acts upstream of or within, IMP PMID:22510405
- alox5ap (arachidonate 5-lipoxygenase activating protein): acts upstream of or within, IMP PMID:19389629
- cxcl8a (C-X-C motif chemokine ligand 8a): acts upstream of or within, IDA PMID:28949016
- rab11a (RAB11a, member RAS oncogene family): acts upstream of or within, IMP PMID:19389629
- hoxd4a (homeobox D4a): acts upstream of or within, IMP PMID:23554940
- plekhg5a (pleckstrin homology domain containing, family G (with RhoGef domain) member 5a): acts upstream of or within, IGI with ZFIN:ZDB-MRPHLNO-070906-15, ZFIN:ZDB-MRPHLNO-090421-1 PMID:18757825; IMP PMID:18757825; IGI with ZFIN:ZDB-MRPHLNO-090817-3, ZFIN:ZDB-MRPHLNO-090908-5 PMID:18824598; IMP PMID:18824598
- pdgfaa (platelet-derived growth factor alpha polypeptide a): involved in, IMP PMID:31974005; IBA
- prok2 (prokineticin 2): acts upstream of or within, IMP PMID:29545372
- adamts18 (ADAM metallopeptidase with thrombospondin type 1 motif, 18): acts upstream of or within, IMP PMID:31711643
- vegfaa (vascular endothelial growth factor Aa): acts upstream of or within, IDA PMID:11578859; IGI with ZFIN:ZDB-MRPHLNO-050513-12, ZFIN:ZDB-MRPHLNO-051212-2, ZFIN:ZDB-MRPHLNO-051212-3 PMID:16617120; IMP PMID:16617120; IMP PMID:16753140; 7 more | involved in, IMP PMID:11578859

Genes annotated directly: involved in, IBA (14):
- acvrl1 (activin A receptor like type 1)
- amotl1 (angiomotin like 1)
- amotl2b (angiomotin like 2b)
- calcrlb (calcitonin receptor like receptor b)
- epas1a (endothelial PAS domain protein 1a)
- epha2b (eph receptor A2 b)
- fgfr2 (fibroblast growth factor receptor 2)
- ptprb (protein tyrosine phosphatase receptor type b)
- radil2a (Ras association and DIL domains 2a)
- radil2b (Ras association and DIL domains 2b)
- rnasel3 (ribonuclease like 3)
- s1pr1 (sphingosine-1-phosphate receptor 1)
- si:ch211-167j9.5 (si:ch211-167j9.5)
- sox18 (SRY-box transcription factor 18)

Genes annotated directly: involved in, IEA (6):
ackr3a, c1galt1b, flt4, igfbp2b, nrp1a, rnf213a

Further genes annotated to more specific terms (69):
abca1a akr1a1a ano6 apela apln aplnra aplnrb arfgef2 arhgef9b bmpr2a camsap2b ccbe1 cdh5 ciao3 cxxc5a e2f7 e2f8 efnb2a eif3i esama fbxw11a fbxw11b fn1a foxf1 gng2
hapln1b hars hhex hlx1 hpse hs6st2 hspa12b igfbp7 insra jmjd6 ldb2a lgals2b lmln loxl2a loxl2b mib1 myh9a nrarpa nrarpb nus1 pkma pkmb plekhh1 prcp reck
rspo3 scube1 scube2 sdf4 sema3ab sema3e sema6ca sirt1 slc2a1b spns2 srfa tcf21 tgfbr3 tnfrsf19 tnfrsf21 trim33l vegfab wars2 yjefn3

Identifier: GO:0001525
Synonyms: blood vessel formation from pre-existing blood vessels
Parent terms: is a anatomical structure formation involved in morphogenesis; part of blood vessel morphogenesis
Child terms with annotated genes: branching involved in blood vessel morphogenesis (10); sprouting angiogenesis (70); angiogenesis involved in wound healing (2); glomerular capillary formation (2)
